# kinetochores

Organism: Homo sapiens
Source: Harmonizome dataset GeneRIF Biological Term Annotations
Set type: biological term
Association: gene-biological term associations from literature-supported statements describing functions of genes
Measurement: association by literature curation

Genes (62):
PIK3CB, BOD1, CENPI, GSK3B, CENPN, MTBP, NUF2, CENPU, CHEK2, DCTN6, NUP107, RAN, CENPQ, ITGB3BP, RAD21, CDC20, RAB5A, INCENP, SUGT1, CBX5, CCNB1, PPP2R2B, TP53, ZW10, CLASP1,
TTK, CENPO, MAD1L1, SPDL1, CDK1, PGR, ZWINT, BUB1B, RAB6A, NUP160, KIFC1, BUB1, XPO1, MAPRE1, KNL1, SGO1, PLK1, CCNA2, WASL, MAD2L1BP, KIF2C, SMC1A, KIF2B, CENPF, MIS12,
PRPF4, NDC80, PPP1R11, BIRC5, NEK2, CENPE, PPP1R7, AURKB, CENPP, ANAPC15, SPAG5, MAD2L1
